Relations of Homo sapiens RPLP0P2 in curated interaction databases, through Pathway Commons

RPLP0P2 interacts with CCNDBP1 (BioGRID) [PMID 33961781]; EWSR1 (BioGRID) [PMID 24999758]; TUBA8 (BioGRID) [PMID 33961781].